Transcription factor: ZNF93 (zinc finger protein 93)
Species: Homo sapiens
Database: ChEA3 tissue library, circulatory
Content: genes co-expressed with the factor in samples of this tissue

Co-expressed genes (300):
POC1B AP5M1 ICE2 CCNC ZNF765 RGR LRRC57 NPAT ZNF813 ALG10B SYNJ2BP ZNF100 SMAD2 ODF2L ASCC1 RP11-455G16.1 PLEKHA1 LYRM7 ZNF737 RSPRY1 ZNF347 ZNF562 CBR4 CACUL1 KATNBL1
PDS5B ACSBG1 ZNF714 MATR3 ZNF254 RP11-646I6.3 RP11-64D22.1 RPP14 RP11-226E21.4 ZNF626 ZNF708 OPRM1 MED28 POU2F1 TAS2R30 PHIP RP11-386I23.1 ZNF667 ZNF761 DLEU1 ZNF33B OTULIN CTCFL ZNF678 PTBP2
ZNF8 ZNF440 HAPSTR1 ZNF235 EYS ZNF207 LCOR TRDMT1 ZNF429 ZNF28 ZNF780A ZMYM2 ZDHHC21 SAR1B ASB3 XRCC2 PFN1P2 SUGT1 RP11-381O7.3 DCP2 E2F5 KRABD5 ZNF260 SKIL TENT2
RPS4XP5 TCEANC2 ZNF791 INO80C BRWD1 ACSM2A PTEN MMS22L QTMAN AC008072.1 PATE4 AGO3 NPAP1 AMN1 ZNF587 SPATA6L GPBP1L1 DGKH SV2B KCNV1 SLC35A3 AL023806.1 ZNF445 DYNAP ZNF486
ZNF431 PRDM14 SPOPL ZDHHC15 PPP5D1P CTD-2026D20.3 CTD-2554C21.2 MRPL42 ZNF529 STAU2 CD38 PUS10 CIBAR1 ZNF675 PHC3 N4BP2 PTAR1 USF3 TMEM168 GLB1L3 PURB ZNF564 TAOK1 COA1 SOS2
RP5-1063M23.3 INSYN2A ABRAXAS1 ARID2 IGFL4 BAZ2B SLC22A25 CTD-2245F17.3 TAS2R64P ZFYVE16 ADCY2 RBM12B LRRC37BP1 CTDSPL2 LHFPL5 DCAF16 INO80D TRIM33 HUNK B4GALNT2 RDH16 EPPIN GAPVD1 AP4S1 CEP57L1
KCNJ13 SCAI AKR1B15 RP11-153M7.3 ZBTB37 RAD51D CCP110 KCNE1 MBD5 CRLF3 HOOK3 C4orf36 METTL8 ADH4 LCORL CCDC125 ASPA MFSD8 ZNF37A ZNF506 SHPRH HIBCH ATAD2B L2HGDH IYD
PATL2 ZNF292 MED17 ZNF107 CFL1P1 DDHD1 CIMIP5 OLA1P3 ALG11 MCM9 CCDC169 PCDHA4 OMG MTRFR USP37 CALB1 SIKE1 AC092881.1 MBTD1 CREB1 PALS2 GALR1 FAM47E MRE11 NSD3
TMED8 PEX1 ANKRD20A3P C12orf76 KLRD1 NUFIP2 PIK3CA ZNF559 DMAC2L TRNT1 PANK3 SREK1 FBXO24 CCSAP SLC18A1 ZFP30 PTBP3 FAM241A ATP10B ZBTB44 ZNF670-ZNF695 SERPINA10 RFX3 SLC25A40 PUS7L
TOR1AIP2 TTC34 THUMPD1 MIGA1 GPALPP1 RP11-484L7.2 PCDH15 NXNL2 RP11-307A17.2 GOLGA2P5 TCF4 TIMM23B BLOC1S6 HELB MTF2 FOXN2 ZNF195 TIGD1 ZNF542P UNC80 ZC3H11D APPL1 CFAP54 TBC1D32 UBE3D
CCDC90B PTPN4 ZNF555 LRIG2 ZNF611 NUP42 DMTF1 ORC4 POFUT3 RP11-1023L17.1 CNOT6L ETNK1 SLC30A2 ZFP14 BRWD3 PPIP5K2 ARL17A PRRG4 SULT1C5P NEDD4 OPHN1 RC3H1 PAPOLG EMSY TASOR
COL28A1 RP11-9J18.1 AP002962.1 CTD-2311M21.2 SLC71A3P ATXN3 UGT8 TRAPPC3L LECT2 GLIPR1L2 MOB1B ERVW-1 HTN1 RP11-44F14.1 RP11-406H23.5 PDZD8 RPAP2 ARID1B PARP15 TMC2 AP3B2 PHF20L1 CYSLTR1 SFT2D2 KCNB1
